amelogenesis imperfecta type 2A1
Homo sapiens, Alliance of Genome Resources disease annotations

An amelogenesis imperfecta that has material basis in homozygous mutation in the kallikrein-4 gene (KLK4) on chromosome 19q13.

Identifier: DOID:0110057
Synonyms: AI2A1; amelogenesis imperfecta, hypomaturation type, IIA1; amelogenesis imperfecta pigmented hypomaturation type; amelogenesis imperfecta pigmented hypomaturation type 1; amelogenesis imperfecta type IIA1; KLK4-RELATED CONDITION
Parent terms: is a autosomal recessive disease; is a Amelogenesis Imperfecta Hypomaturation Type
Evidence codes: IAGP association of genotype and phenotype

Associated genes (1):
- KLK4 (kallikrein related peptidase 4): implicated, IAGP
